Organism: Caenorhabditis elegans
Source: WormBase anatomy annotations

Genes expressed here (3):
- hlh-8 (Twist-related protein): WBPaper00003174
- inx-3 (Innexin-3): WBPaper00005835
- mls-2 (Homeobox protein mls-2): WBPaper00026712

Structure: M.vr
post-embryonic cell of pedigree M.vr
Identifier: WBbt:0007191
Parent terms: is a post-embryonic cell
